maternal determination of dorsal/ventral axis, ovarian follicular epithelium, soma encoded
Drosophila melanogaster, Gene Ontology annotations

Polarization of the ovarian follicle cells along the dorsal-ventral axis by a gene product encoded by somatic cells. An example of this process is found in Drosophila melanogaster.

Identifier: GO:0008071
Synonyms: maternal determination of dorsal-ventral axis, ovarian follicular epithelium, soma encoded; maternal determination of dorsoventral axis, ovarian follicular epithelium, soma encoded
Parent terms: is a dorsal/ventral axis specification, ovarian follicular epithelium
Aspect: biological process
Evidence codes: IMP mutant phenotype

Genes annotated directly (1):
- Egfr (Epidermal growth factor receptor): involved in, IMP PMID:3107840
